# regulation of signal transduction

Organism: Dictyostelium discoideum
Source: Gene Ontology annotations
Aspect: biological process
Evidence codes: IBA biological aspect of ancestor; IEA electronic annotation; IMP mutant phenotype

Any process that modulates the frequency, rate or extent of signal transduction.

Genes annotated directly (4):
- dpiA (protein phosphatase inhibitor 2): involved in, IEA
- dpoA (prolyl oligopeptidase): involved in, IMP PMID:10329620
- DDB_G0271012 (hypothetical protein): involved in, IEA; IBA
- DDB_G0279647 (hypothetical protein): involved in, IEA

Genes annotated directly: involved in, IBA (17):
cbpJ, cbpK, cbpL, cbpM, DDB_G0268044, DDB_G0274357, DDB_G0274781, DDB_G0285907, DDB_G0288859, jcdA, jcdB, jcdC, jcdD, jcdE, jcdF, ncsA, strn

Further genes annotated to more specific terms (188):
DDB_G0286931, DDB_G0274833, DDB_G0282941, icmA-2, aprA, pten, DDB_G0287875, zizA, DDB_G0273199, DDB_G0282943, psenA, pldB, DDB_G0284065, rapgapB, DDB_G0280527, DDB_G0277675, DDB_G0273101, pakA, hbx9, gbpC, zizD, prpf4B, splB, DDB_G0270858, p2xB,
ccdc94, lst8, rgn, krsA, DDB_G0271350, pkbA, pakH-1, ragA, psenB, DDB_G0292160, DG1105, DDB_G0267588, phlp1, DDB_G0282963, gefM, dst3, DDB_G0267776, rapgap1, DDB_G0284243, regA, yakA, DDB_G0268820, carA-2, mpl1, pikB,
ptpC, DDB_G0284825, DDB_G0290771, DDB_G0272696, DDB_G0291510, ctnA, DDB_G0292880, gxcN, DDB_G0277071, DDB_G0283417, dio3, mapbpip, gdcA, ireA, DDB_G0282055, DDB_G0271860, DDB_G0284177, gchA, secG, DDB_G0278897, DDB_G0293044, selk, hd, DDB_G0276057, DDB_G0287427,
DDB_G0273033, rdiB, DDB_G0292056, rasC, pakH-2, DDB_G0293188, ngap, racE, cnrN, rheb, DDB_G0274211, DDB_G0279099, DDB_G0286817, grlL, p2xD, xacA, ragC, zizB, DDB_G0276549, DDB_G0272486, myoM, dst1, pyk3, shkA, pikA,
dagA, pkaR, DDB_G0271288, DDB_G0280947, gefH, DDB_G0277747, mpl2, DDB_G0279241, DDB_G0279427, DDB_G0271806, zizC, DDB_G0279823, mpl3, rdiA, p2xC, gpbA, wdr24, dst4, gxcA, pakD, pkgB, gacG, krsB, gefA, DDB_G0282583,
gefB, DDB_G0291486, DDB_G0273729, p2xA, gskA, pdeD, dwwA, DDB_G0283567, DDB_G0280221, DDB_G0304683, fam40, spyA, glkA, DDB_G0274041, pakG, sec13, pdsA, Dd5P4, p2xE, DDB_G0274523, pakB, icmA-1, DDB_G0288977, DDB_G0280955, prmt2,
DDB_G0280247, rasG, pdkB, wdr91, adcB, DDB_G0286173, stlA, strap, DDB_G0283057, pde3, DDB_G0281111, corB, nfaA, adcC, DDB_G0285449, phg2, rapA, pdkA, gpaI, DDB_G0273831, mkpA, ada, DDB_G0290369, carA-1, DDB_G0292036,
piaA, DDB_G0288949, DDB_G0270176, DDB_G0291948, DDB_G0292920, pde7, DDB_G0281809, pakC, DDB_G0290307, DDB_G0277257, DDB_G0271552, DDB_G0274735, pde4

Identifier: GO:0009966
Parent terms: is a regulation of cell communication; is a regulation of signaling; is a regulation of response to stimulus
Regulates: regulates signal transduction
Child terms with annotated genes: regulation of G protein-coupled receptor signaling pathway (36); regulation of gibberellic acid mediated signaling pathway (1); positive regulation of signal transduction (47); negative regulation of signal transduction (64); adaptation of signaling pathway (4); regulation of Wnt signaling pathway (4); regulation of transmembrane receptor protein serine/threonine kinase signaling pathway (1); extracellular regulation of signal transduction (1); regulation of intracellular signal transduction (147); regulation of glucose mediated signaling pathway (2); regulation of receptor signaling pathway via STAT (4)
